phototransduction, visible light
Homo sapiens, Gene Ontology annotations

The sequence of reactions within a cell required to convert absorbed photons from visible light into a molecular signal. A visible light stimulus is electromagnetic radiation that can be perceived visually by an organism; for organisms lacking a visual system, this can be defined as light with a wavelength within the range 380 to 780 nm.

Identifier: GO:0007603
Synonyms: visual cascade; visual transduction
Parent terms: is a phototransduction; is a detection of visible light
Child terms with annotated genes: G protein-coupled opsin signaling pathway (15)
Aspect: biological process
Evidence codes: IBA biological aspect of ancestor; IMP mutant phenotype; ISS sequence or structural similarity; TAS traceable author statement

Genes annotated directly (9):
- GNA11 (G protein subunit alpha 11): involved in, ISS (occurs in pinealocyte)
- RHO (rhodopsin): involved in, TAS PMID:1418997; ISS
- PDE6C (phosphodiesterase 6C): involved in, ISS
- GNAT3 (G protein subunit alpha transducin 3): involved in, IBA
- GNAT1 (G protein subunit alpha transducin 1): involved in, IMP PMID:17584859; IBA
- RP1 (RP1 axonemal microtubule associated): involved in, TAS PMID:10391211
- GNAQ (G protein subunit alpha q): involved in, ISS (occurs in pinealocyte)
- ABCA4 (ATP binding cassette subfamily A member 4): involved in, TAS PMID:9202155
- PDE6B (phosphodiesterase 6B): involved in, TAS PMID:8394174

Further genes annotated to more specific terms (11):
- GNAT2 (G protein subunit alpha transducin 2)
- GRK1 (G protein-coupled receptor kinase 1)
- OPN1LW (opsin 1, long wave sensitive)
- OPN1MW (opsin 1, medium wave sensitive)
- OPN1MW2 (opsin 1, medium wave sensitive 2)
- OPN1MW3 (opsin 1, medium wave sensitive 3)
- OPN1SW (opsin 1, short wave sensitive)
- PDE6A (phosphodiesterase 6A)
- PDE6H (phosphodiesterase 6H)
- RGS9 (regulator of G protein signaling 9)
- SAG (S-antigen visual arrestin)
